Organism: Homo sapiens
Source: ChEA3 tissue library, cervix
Content: genes co-expressed with the factor in samples of this tissue

Co-expressed genes (300):
PRSS3, TUBBP5, COCH, FOXA2, MALL, IVL, ANO1, GJB4, ZNF137P, TMEM265, AC027612.6, SCEL, ZNF625, SYNJ2BP-COX16, NLRP3P1, ANKRD6, FGF11, SPTLC1P1, CSNK2A3, FABP5P7, CTNNBIP1, PCDHA12, P2RY1, TMEM191A, RP11-453E17.3,
ZNF883, RP11-204M4.2, MAL2, NT5C1B, ZFP92, SAA1, KIAA0040, AC098826.5, TTC6, AP003419.11, RP11-1223D19.2, RP11-402P6.9, ADIRF, OVOL1, SLC16A12, HNRNPA1P62, YTHDF3, ZNF256, MOCS1, FLG, FAM91A1, SAA2, ZFP90, UGT2B7, LCE3D,
RAET1L, MGAT2, CTD-2666L21.1, RASA4DP, CARD11, FAM90A1, TPTE2P1, AC093724.2, THBS4, AC244489.1, MRPS31P4, ETNK2, TP53TG3D, TEX21P, KRT2, NCOR1P1, RP11-17M15.2, CYP4F25P, RP11-618P13.1, TBC1D14, RP11-255H23.2, RP11-475I24.9, CA3, ZNF702P, CREB1,
MYADM, STARD5, GPR15LG, RP11-794P6.2, HSD3BP5, AC092835.2, FAM91A3P, RPSAP41, RP11-262H14.11, ERLEC1P1, MUCL3, CKS1BP7, UBE2Q2P16, ADH1A, ADAD2, TMEM61, HSD3BP4, IQUB, TSSK1B, MTTP, RP11-211N8.3, RP13-33H18.1, SYT14P1, SH3BP1, REP15,
RP11-478C6.2, RP11-844P9.2, UBE2L4, RFLNA, SAA2-SAA4, ADH1C, AC096579.13, BMS1P12, CD27, ACOT6, TMEM191B, THSD1, RP11-15B24.3, BMS1P21, PTCHD3P1, RP11-848P1.9, ZNF729, SMIM10L2A, SFTA2, MRPL35P3, CSPG4P5, CERS6, CCDC179, HMGN2P15, LINC03124,
RP11-266K4.1, GLUD2, AC243587.1, HMGN2P5, BMS1P7, MGAM2, OR5BA1P, MYCN, AP002884.2, RP11-236F9.2, MUC22, CD177, ADAMTS19, CLCA4, RP11-404P21.9, ACSM1, ACR, GLYATL1P1, RP11-522B15.6, HSFY2, IDSP1, CLDN34, ZNF525, SBSN, RP11-611O2.3,
RPL23AP49, AC108938.5, CEACAM20, LDC1P, RP11-574E24.3, RP11-613H2.1, PRSS2, PGAM2, DEFB109A, CRNN, RP11-206L10.8, ITLN2, XKR7, RP11-505K9.4, IGKJ2, REG3A, PTP4A1P6, RSU1P3, CTD-2285G11.1, CADM3, FAM86FP, ACSM5P1, FAM90A12, NUS1P2, ANTXRLP1,
IGKJ1, FAM187B2P, FAM3D, OR52V1P, PARP4P3, PPP1R2P2, RNF186, SIGLEC6, RP11-182J1.14, HCG22, UGT2A3, TRGV1, FXYD6-FXYD2, MRPL42P4, RP11-433C9.3, TRBV27, DEFB109B, ZNF727, RP11-65B7.2, FXYD2, LINC02572, AC055876.1, UBE2Q2P11, KCNC2, RAB44,
ZNF705A, H3-7, AL365273.1, RP11-74M13.5, RP11-113C12.4, H3P4, OR5BT1P, KRT1, DEFB109D, GPAA1P1, CYP4F24P, RP11-1036E20.7, DSG1, DLGAP2, OR7E101P, RP11-369J21.13, RP11-885B4.2, KRTDAP, CDR1, SHISA6, AC016582.2, PPP1R2P1, AC004381.8, RP11-81A22.5, UBE2Q2P6,
RP11-481L19.3, IGKJ4, RP11-382B18.5, OR2A20P, AC023908.1, PRAC2, FAM238A, RP11-166N6.3, PNOC, RP4-809F18.1, PRSS51, OR2A1, PTENP1, SIGLEC17P, TMEM238L, NTF3, GUCY2C, MYBPC1, ANKRD62P1, PFN1P10, AC131097.4, RP11-119J18.1, FMO2, SRD5A2, OR4N3P,
CFAP99, OR5AH1P, RTL1, TDH, RP11-403I13.4, OR10Y1P, RP11-340E6.1, GXYLT1P4, RP11-303G3.6, CDX1, GRIFIN, INHCAP, FIGNL2, GPR79P, OR2A4, PGBD4P3, CFAP47, GLUD1P6, SPDYE18, AC005779.2, RP4-614O4.11, RP11-402G3.5, RP11-100G15.10, GOLGA8M, FAM90A26,
RP11-73B2.6, AC018735.1, PKHD1L1, RP11-403I13.9, NKX6-2, RP11-301M17.1, LINC00431, PPP1R2B, CAPN3, RP11-741G21.1, MS4A15, SMURF2P1, RP11-322E11.6, LINC02881, FXYD6, IFITM4P, TRGV2, HMGN2P27, RP13-210D15.4, AC130709.1, CCDC196, CH17-13I23.3, RP11-141C7.2, TRIM26BP, SPINK7

Transcription factor: ZNF718 (zinc finger protein 718)
